Organism: Canis lupus familiaris
Source: Gene Ontology annotations
Aspect: biological process
Evidence codes: IBA biological aspect of ancestor; IEA electronic annotation

Genes annotated directly (2):
- FGF23 (fibroblast growth factor 23): involved in, IEA
- CYP27B1 (cytochrome P450 family 27 subfamily B member 1): involved in, IBA; IEA

GO term: vitamin D catabolic process
The chemical reactions and pathways resulting in the breakdown of vitamin D, any of a group of related, fat-soluble compounds that are derived from delta-5,7 steroids and play a central role in calcium metabolism. Specific forms of vitamin D include calciferol (ergocalciferol; vitamin D2) and cholecalciferol (calciol; vitamin D3).
Identifier: GO:0042369
Synonyms: vitamin D breakdown; vitamin D catabolism; vitamin D degradation
Parent terms: is a steroid catabolic process; is a vitamin D metabolic process; is a fat-soluble vitamin catabolic process
